# gastric leiomyosarcoma

Organism: Homo sapiens
Source: Harmonizome dataset DISEASES Text-mining Gene-Disease Association Evidence Scores
Set type: disease
Association: gene-disease associations from automated text-mining of biomedical literature
Measurement: association by text-mining

Genes (12):
YARS1, ANO1, SLC5A8, PKLR, PKM, PDGFRA, IGF2, F5, RB1, ENO2, PCNA, INS
